# pdcd6

Organism: Homo sapiens
Source: Harmonizome dataset GeneRIF Biological Term Annotations
Set type: biological term
Association: gene-biological term associations from literature-supported statements describing functions of genes
Measurement: association by literature curation

programmed cell death 6. This gene encodes a calcium-binding protein belonging to the penta-EF-hand protein family. Calcium binding is important for homodimerization and for conformational changes required for binding to other protein partners. This gene product participates in T cell receptor-, Fas-, and glucocorticoid-induced programmed cell death. In mice deficient for this gene product, however, apoptosis was not blocked suggesting this gene product is functionally redundant. Alternatively spliced transcript variants encoding multiple isoforms have been observed for this gene, and a pseudogene of this gene is also located on the short arm of chromosome 5. [provided by RefSeq, May 2012] (NCBI Entrez Gene Database, 10016)

Genes (2):
- TP53 (tumor protein p53)
- PDCD6 (programmed cell death 6)
